Signature: Prostate_Chandran07_154genes
Species: Homo sapiens
Database: GeneSigDB
Description: Table 4 GO and pathway annotation of genes and pathways altered in metastatic prostate cancer Overall_FC  the fold change in the mean expression value of all metastatic samples compared to the primary samples;FC_P1  FC_P2  FC_P3  FC_P4; a patient-specific median expression value was calculated using all the samples from each patient. This was compared to the median value for the primary tumors. Patient P4 had only sample and this was considered the median.
Tissue: Prostate
Study organism: Human
Platform: affy_HG-U95Av2
Source paper: PMID 17430594, table41

Genes (111):
VPS36, STAT2, ROBO2, ESR2, CDH10, DLG1, TWIST2, FOS, PNRC2, SOX2, ZNF621, DUSP1, DUSP8, NLK, NINJ2, CCN2, MORF4L2, PAK1, FOSB, TERF1, ERCC8, COL8A2, PER3, ZNF281, XAB2,
MAML3, SP3, ZNF605, HOXC6, NBL1, ZBTB7A, ZKSCAN1, RRAS, FOXP1, RLF, PKP1, HSPA1B, BCL2, PYCARD, CBX4, FOXM1, SLC35G6, ZMYND11, ANKH, FN1, HIPK1, RBBP6, PDGFC, ALOX15B, BMP7,
PPP3CB, KLK10, MAP4K4, BTG2, EFS, ZBTB4, EYA4, ZNF148, EGR3, AR, BRD8, HES6, PCDH7, EML4, PCDHGC3, SPP1, KLF6, PKP4, CDKN2D, ZNF395, VEGFA, KLF4, KMT2C, THBS4, SMAD3,
PCDH18, PSPC1, EGR2, NGF, ITGB8, KAT5, FGFR2, CLASP2, PGM5, SFPQ, CNTN3, AFDN, TYRO3, BOC, DUSP2, MN1, NR4A1, CDK2, PTN, ARHGAP35, ADNP, SOX4, MAP3K8, TPX2, LSAMP,
FGF13, BMP4, MCC, TBL1XR1, THBS2, GRB2, SOS1, E2F3, NCOA1, ATF3, KLF3
